Organism: Homo sapiens
Source: Enrichr library DisGeNET
Set type: genes associated with a disease
Resource: https://www.disgenet.org

Genes (9):
PMP22 TNRC6A SCN9A RAPGEF2 STXBP1 SAMD12 POMC SCN1A SYNGAP1

Gene set: Myoclonic Absence Epilepsy
